oligodendrocyte differentiation (GO:0048709)
Gallus gallus, miEAA, GO Annotations indirect mature

microRNAs (1):
- gga-miR-221-3p
